Organism: Homo sapiens
Source: MSigDB 2026.2.Hs, GO biological process

Members (35):
APPL1, HAS1, FER, MIR19A, AKAP12, ARHGEF7, ACTA2, CLN3, ARHGAP4, APPL2, DMTN, BAG4, FGF2, THBS1, ITGB3, CORO1C, PTK2, PRR5L, RFFL, MIR19B1, HYAL2, MTA2, MIR145, DDR2, MACIR,
PAK1, PRKCE, TGFB1, RAC1, CYGB, ITGB1BP1, GNA12, SDC4, ITGB1, RCC2

Gene list: GOBP_REGULATION_OF_FIBROBLAST_MIGRATION
regulation of fibroblast migration
Exact source: GO:0010762
